GO term: histone H3K27ac reader activity
Species: Rattus norvegicus
Database: Gene Ontology annotations
Description: A histone reader that recognizes a histone H3 acetylated at lysine 27.
Identifier: GO:0140119
Parent terms: is a histone H3 reader activity
Aspect: molecular function
Evidence codes: IEA electronic annotation; ISO sequence orthology

Genes annotated directly (3):
- Yeats4 (YEATS domain containing 4): enables, ISO
- Mllt3 (MLLT3, super elongation complex subunit): enables, IEA; ISO
- Brd4 (bromodomain containing 4): enables, ISO
